# endoplasmic reticulum unfolded protein response

Organism: Homo sapiens
Source: Harmonizome dataset GO Biological Process Annotations 2015
Set type: biological process

The series of molecular signals generated as a consequence of the presence of unfolded proteins in the endoplasmic reticulum (ER) or other ER-related stress; results in changes in the regulation of transcription and translation. (Gene Ontology, GO_0030968)

Genes (91):
AARS1, ACADVL, ADD1, AMFR, ARFGAP1, ASNS, ATF3, ATF4, ATF6, ATP6V0D1, BHLHA15, CALR, CASP12, CCL2, CCND1, CREB3L1, CREB3L2, CREB3L3, CREB3L4, CTDSP2, CTH, CUL7, CXCL8, CXXC1, DCTN1,
DDIT3, DDX11, DERL1, DERL2, DERL3, DNAJB11, DNAJB9, DNAJC3, EDEM1, EIF2AK2, EIF2AK3, EIF2AK4, EIF2S1, ERN1, ERO1A, EXTL3, FKBP14, GFPT1, GOSR2, GSK3A, HDGF, HERPUD1, HSP90B1, HSPA5, HYOU1,
IFNG, IGFBP1, KDELR3, KLHDC3, LMNA, MBTPS1, MBTPS2, MYDGF, NFE2L2, PARP16, PDIA5, PDIA6, PPP1R15A, PPP2R5B, PREB, PTPN1, RNF121, RNF175, SEC31A, SELENOS, SERP1, SHC1, SRPRA, SRPRB, SSR1,
STC2, STUB1, SYVN1, TATDN2, TBL2, TLN1, TPP1, TSPYL2, VAPB, VCP, WFS1, WIPI1, XBP1, YIF1A, YOD1, ZBTB17

Link: http://amigo.geneontology.org/amigo/term/GO:0030968
